Organism: Mus musculus
Source: miEAA, miRBase Seed family mature

microRNAs (1):
mmu-miR-154-3p

microRNA set: AUCAUAC
